microRNA set: Factors and pathways affecting insulin-like growth factor (IGF1)-Akt signaling
Species: Mus musculus
Database: miEAA, miRPathDB WikiPathways mature

microRNAs (20):
- mmu-miR-486a-5p
- mmu-miR-3090-5p
- mmu-miR-23b-5p
- mmu-miR-18a-5p
- mmu-miR-346-3p
- mmu-miR-23a-5p
- mmu-miR-27a-3p
- mmu-miR-92a-2-5p
- mmu-miR-696
- mmu-miR-27a-5p
- mmu-miR-497b
- mmu-miR-181c-3p
- mmu-miR-18b-5p
- mmu-miR-182-5p
- mmu-miR-3099-3p
- mmu-miR-133a-3p
- mmu-miR-681
- mmu-miR-140-3p
- mmu-miR-296-3p
- mmu-miR-19a-3p
